Organism: Homo sapiens
Source: Alliance of Genome Resources disease annotations
Evidence codes: IAGP association of genotype and phenotype

Associated genes (1):
- PIK3R1 (phosphoinositide-3-kinase regulatory subunit 1): implicated, IAGP

Disease: immunodeficiency 36
A combined T cell and B cell immunodeficiency characterized by infantile or childhood onset of recurrent bacterial respiratory tract infections, lymphoproliferation, variable antibody deficiency (sometimes with hyper IgM), chronic viral infection (EBV, CMV), and autoimmunity that has material basis in heterozygous mutation in the PIK3R1 gene on chromosome 5q13.
Identifier: DOID:0111949
Synonyms: activated phosphoinositide 3-kinase delta syndrome 2; activated PI3K-delta syndrome 2; APDS2; IMD36; immunodeficiency-36 with lymphoproliferation
Parent terms: is a autosomal dominant disease; is a combined T cell and B cell immunodeficiency
